Organism: Mus musculus
Source: miEAA, miRTarBase mature

microRNAs (3):
- mmu-miR-1192
- mmu-miR-1930-5p
- mmu-miR-495-3p

microRNA set: Syn2
